# nephrogenic diabetes insipidus type 2

Organism: Mus musculus
Source: Alliance of Genome Resources disease annotations
Evidence codes: IEA electronic annotation; TAS traceable author statement

A nephrogenic diabetes insipidus that is characterized by the inability of the renal collecting ducts to absorb water in response to antidiuretic hormone and that has material basis in heterozygous, homozygous, or compound heterozygous mutation in the gene encoding the aquaporin-2 water channel (AQP2), which maps to chromosome 12q13.

Associated genes (1):
- Aqp2 (aquaporin 2): implicated, TAS (Aqp2<cph>) PMID:16641094 | implicated via orthology, IEA based on AQP2 (Hsa)

Identifier: DOID:0081061
Synonyms: AQP2-RELATED DISORDER; autosomal nephrogenic diabetes insipidus; autosomal nephrogenic diabetes insipidus-2; NDI2; Nephrogenic Diabetes Insipidus 2; Nephrogenic Diabetes Insipidus, Type II
Parent terms: is a autosomal dominant disease; is a autosomal recessive disease; is a nephrogenic diabetes insipidus
